Structure: vitelline blood vessel
Species: Mus musculus
Database: Alliance of Genome Resources curated wild-type expression
Identifier: EMAPA:36494
Parent terms: is a umbilical or vitelline vessel
Child terms with annotated genes: vitelline artery (31); vitelline vein (26)
Aspect: anatomical structure

Genes expressed here (14):
- Abhd2 (abhydrolase domain containing 2): (TS20, knock-in reporter) PMID:15721306
- Acta2 (actin alpha 2, smooth muscle, aorta): (TS15, immunohistochemistry) PMID:11511099
- Asb4 (ankyrin repeat and SOCS box-containing 4): (TS15, RNA in situ) PMID:17636018
- Cd34 (CD34 antigen): (TS13, immunohistochemistry) PMID:9310481; (TS14, immunohistochemistry) PMID:9310481
- Edn1 (endothelin 1): (TS15, RNA in situ) PMID:8575440
- Epor (erythropoietin receptor): (TS12, immunohistochemistry)
- Gja5 (gap junction protein, alpha 5): (TS15, RNA in situ) PMID:9285645
- Itga2b (integrin alpha 2b): (TS15, immunohistochemistry) PMID:12393529
- Itga4 (integrin alpha 4): (TS21, immunohistochemistry) PMID:7526952
- Mixl1 (Mix paired-like homeobox): (TS14, immunohistochemistry) PMID:24632399
- Pecam1 (platelet/endothelial cell adhesion molecule 1): (TS15, immunohistochemistry) PMID:9137078
- Ptprb (protein tyrosine phosphatase receptor type B): (TS17, knock-in reporter) PMID:17360632
- Runx1 (runt related transcription factor 1): (TS12, knock-in reporter) PMID:24632399
- Vwf (Von Willebrand factor): (TS21, immunohistochemistry) PMID:7526952

Further genes annotated to more specific terms (39):
- Abi3bp (ABI family member 3 binding protein)
- Acvrl1 (activin A receptor, type II-like 1)
- Ahctf1 (AT hook containing transcription factor 1)
- Aplnr (apelin receptor)
- Cdh5 (cadherin 5)
- Chst15 (carbohydrate sulfotransferase 15)
- Dll4 (delta like canonical Notch ligand 4)
- Efnb2 (ephrin B2)
- Ephb4 (Eph receptor B4)
- Fn1 (fibronectin 1)
- Gata4 (GATA binding protein 4)
- Hand1 (heart and neural crest derivatives expressed 1)
- Hhex (hematopoietically expressed homeobox)
- Htra1 (HtrA serine peptidase 1)
- Il3 (interleukin 3)
- Kdr (kinase insert domain protein receptor)
- Kit (Kit proto-oncogene receptor tyrosine kinase)
- Lyve1 (lymphatic vessel endothelial hyaluronan receptor 1)
- Mecom (MDS1 and EVI1 complex locus)
- Mki67 (antigen identified by monoclonal antibody Ki 67)
- Mtus1 (mitochondrial tumor suppressor 1)
- Neurl3 (neuralized E3 ubiquitin protein ligase 3)
- Nfatc1 (nuclear factor of activated T cells, cytoplasmic, calcineurin dependent 1)
- Notch4 (notch 4)
- Pitx2 (paired-like homeodomain transcription factor 2)
- Postn (periostin, osteoblast specific factor)
- Ptprc (protein tyrosine phosphatase receptor type C)
- Rag1 (recombination activating 1)
- Rps28 (ribosomal protein S28)
- Smarca2 (SWI/SNF related BAF chromatin remodeling complex subunit ATPase 2)
- Sox17 (SRY (sex determining region Y)-box 17)
- Spn (sialophorin)
- Stab2 (stabilin 2)
- Tagln2 (transgelin 2)
- Tardbp (TAR DNA binding protein)
- Tek (TEK receptor tyrosine kinase)
- Tgfb1 (transforming growth factor, beta 1)
- Tgfb2 (transforming growth factor, beta 2)
- Unc5b (unc-5 netrin receptor B)
